# TAL1

Organism: Homo sapiens
Source: miEAA, NPInter mature

microRNAs (6):
hsa-miR-1207-3p hsa-miR-27a-3p hsa-miR-3164 hsa-miR-346 hsa-miR-425-5p hsa-miR-4269
